Organism: Homo sapiens
Source: Gene Ontology annotations
Aspect: biological process
Evidence codes: IGI genetic interaction

Genes annotated directly (1):
- INHBA (inhibin subunit beta A): involved in, IGI with UniProtKB:Q04999 PMID:10932194

GO term: progesterone secretion
The regulated release of progesterone, a steroid hormone, by the corpus luteum of the ovary and by the placenta.
Identifier: GO:0042701
Parent terms: is a cellular process involved in reproduction in multicellular organism; is a ovulation cycle process; is a steroid hormone secretion; part of luteinization
